# GTX105364 (BRE)

Organism: Homo sapiens
Source: Harmonizome dataset NURSA Protein Complexes
Set type: protein complex
Association: protein-protein complex associations by identification of protein in complex recovered using IP-MS
Measurement: protein complex by immuno-precipitation followed by mass spectrometry

Genes (144):
- TUBA1C (tubulin alpha 1c)
- DDX17 (DEAD-box helicase 17)
- TF (transferrin)
- HSD17B10 (hydroxysteroid 17-beta dehydrogenase 10)
- HMBOX1 (homeobox containing 1)
- FLII (FLII actin remodeling protein)
- RARS1 (arginyl-tRNA synthetase 1)
- PAF1 (PAF1 component of Paf1/RNA polymerase II complex)
- HNRNPUL2 (heterogeneous nuclear ribonucleoprotein U like 2)
- GMEB2 (glucocorticoid modulatory element binding protein 2)
- JAKMIP2 (janus kinase and microtubule interacting protein 2)
- GTF2I (general transcription factor IIi)
- DOCK7 (dedicator of cytokinesis 7)
- TUBA3E (tubulin alpha 3e)
- EIF4A1 (eukaryotic translation initiation factor 4A1)
- HSPA2 (heat shock protein family A (Hsp70) member 2)
- MATR3 (matrin 3)
- ERCC6 (ERCC excision repair 6, chromatin remodeling factor)
- WTAP (WT1 associated protein)
- HSPB1 (heat shock protein family B (small) member 1)
- LTF (lactotransferrin)
- UBQLN1 (ubiquilin 1)
- IFI35 (interferon induced protein 35)
- RPL37A (ribosomal protein L37a)
- DCD (dermcidin)
- RALY (RALY heterogeneous nuclear ribonucleoprotein)
- NADK (NAD kinase)
- TUBB6 (tubulin beta 6 class V)
- EEF1B2 (eukaryotic translation elongation factor 1 beta 2)
- PRKAR1A (protein kinase cAMP-dependent type I regulatory subunit alpha)
- TUBB (tubulin beta class I)
- PCBP2 (poly(rC) binding protein 2)
- PTBP1 (polypyrimidine tract binding protein 1)
- RAB37 (RAB37, member RAS oncogene family)
- PBRM1 (polybromo 1)
- SYNCRIP (synaptotagmin binding cytoplasmic RNA interacting protein)
- DDX39A (DExD-box helicase 39A)
- HNRNPU (heterogeneous nuclear ribonucleoprotein U)
- TUBB2A (tubulin beta 2A class IIa)
- ACTG2 (actin gamma 2, smooth muscle)
- TTN (titin)
- HNRNPAB (heterogeneous nuclear ribonucleoprotein A/B)
- HNRNPH1 (heterogeneous nuclear ribonucleoprotein H1)
- HNRNPR (heterogeneous nuclear ribonucleoprotein R)
- ENO1 (enolase 1)
- VARS1 (valyl-tRNA synthetase 1)
- DDX5 (DEAD-box helicase 5)
- HSPA6 (heat shock protein family A (Hsp70) member 6)
- PARP9 (poly(ADP-ribose) polymerase family member 9)
- CCT6A (chaperonin containing TCP1 subunit 6A)
- BIRC6 (baculoviral IAP repeat containing 6)
- SF3B3 (splicing factor 3b subunit 3)
- LMNA (lamin A/C)
- SAR1B (secretion associated Ras related GTPase 1B)
- BORCS6 (BLOC-1 related complex subunit 6)
- NMI (N-myc and STAT interactor)
- HSP90AA1 (heat shock protein 90 alpha family class A member 1)
- DIS3 (DIS3 exosome endoribonuclease and 3'-5' exoribonuclease)
- RPS4X (ribosomal protein S4 X-linked)
- HSP90AB1 (heat shock protein 90 alpha family class B member 1)
- PCBP1 (poly(rC) binding protein 1)
- ILF2 (interleukin enhancer binding factor 2)
- CCT8 (chaperonin containing TCP1 subunit 8)
- UBR4 (ubiquitin protein ligase E3 component n-recognin 4)
- SNRPB (small nuclear ribonucleoprotein polypeptides B and B1)
- MTMR3 (myotubularin related protein 3)
- RCOR1 (REST corepressor 1)
- SMARCC2 (SWI/SNF related BAF chromatin remodeling complex subunit C2)
- SPACA7 (sperm acrosome associated 7)
- NAT10 (N-acetyltransferase 10)
- ARID2 (AT-rich interaction domain 2)
- API5 (apoptosis inhibitor 5)
- HNRNPM (heterogeneous nuclear ribonucleoprotein M)
- LRCH1 (leucine rich repeats and calponin homology domain containing 1)
- SEC31A (SEC31 homolog A, COPII component)
- PABPC1 (poly(A) binding protein cytoplasmic 1)
- FLNA (filamin A)
- LYZ (lysozyme)
- RPL11 (ribosomal protein L11)
- HNRNPK (heterogeneous nuclear ribonucleoprotein K)
- HSPD1 (heat shock protein family D (Hsp60) member 1)
- LRRFIP1 (LRR binding FLII interacting protein 1)
- RPLP0 (ribosomal protein lateral stalk subunit P0)
- RPL8 (ribosomal protein L8)
- EEF1G (eukaryotic translation elongation factor 1 gamma)
- ACTG1 (actin gamma 1)
- FKBP15 (FKBP prolyl isomerase family member 15)
- YWHAQ (tyrosine 3-monooxygenase/tryptophan 5-monooxygenase activation protein theta)
- SEPTIN9 (septin 9)
- INF2 (inverted formin 2)
- RUVBL2 (RuvB like AAA ATPase 2)
- BABAM2 (BRISC and BRCA1 A complex member 2)
- LYST (lysosomal trafficking regulator)
- CCAR2 (cell cycle and apoptosis regulator 2)
- IPO5 (importin 5)
- TUBB3 (tubulin beta 3 class III)
- EEF1A1 (eukaryotic translation elongation factor 1 alpha 1)
- SMARCE1 (SWI/SNF related BAF chromatin remodeling complex subunit E1)
- PIP (prolactin induced protein)
- SF3A1 (splicing factor 3a subunit 1)
- ACTB (actin beta)
- LAS1L (LAS1 like ribosome biogenesis factor)
- PCMT1 (protein-L-isoaspartate (D-aspartate) O-methyltransferase)
- VIM (vimentin)
- FHL3 (four and a half LIM domains 3)
- HSPA1A (heat shock protein family A (Hsp70) member 1A)
- RUVBL1 (RuvB like AAA ATPase 1)
- DDB1 (damage specific DNA binding protein 1)
- RPS3 (ribosomal protein S3)
- GCN1 (GCN1 activator of EIF2AK4)
- TUBA4A (tubulin alpha 4a)
- MVP (major vault protein)
- HSPA9 (heat shock protein family A (Hsp70) member 9)
- PGBD3 (piggyBac transposable element derived 3)
- MYH9 (myosin heavy chain 9)
- NOL9 (nucleolar protein 9)
- DTX3L (deltex E3 ubiquitin ligase 3L)
- HSPA8 (heat shock protein family A (Hsp70) member 8)
- HNRNPA2B1 (heterogeneous nuclear ribonucleoprotein A2/B1)
- OBI1 (ORC ubiquitin ligase 1)
- HNRNPC (heterogeneous nuclear ribonucleoprotein C)
- TRIP13 (thyroid hormone receptor interactor 13)
- NUMA1 (nuclear mitotic apparatus protein 1)
- TOP2B (DNA topoisomerase II beta)
- TARDBP (TAR DNA binding protein)
- IARS1 (isoleucyl-tRNA synthetase 1)
- TBC1D4 (TBC1 domain family member 4)
- TOP2A (DNA topoisomerase II alpha)
- MAD1L1 (mitotic arrest deficient 1 like 1)
- HNRNPA1 (heterogeneous nuclear ribonucleoprotein A1)
- TMPO (thymopoietin)
- DYNC1H1 (dynein cytoplasmic 1 heavy chain 1)
- HSPA5 (heat shock protein family A (Hsp70) member 5)
- CNOT1 (CCR4-NOT transcription complex subunit 1)
- HSPA1B (heat shock protein family A (Hsp70) member 1B)
- DSP (desmoplakin)
- EEF1D (eukaryotic translation elongation factor 1 delta)
- EFTUD2 (elongation factor Tu GTP binding domain containing 2)
- EIF4A3 (eukaryotic translation initiation factor 4A3)
- TUBB4B (tubulin beta 4B class IVb)
- VCAN (versican)
- RBBP4 (RB binding protein 4, chromatin remodeling factor)
- CSTA (cystatin A)
- TOP1 (DNA topoisomerase I)
